# GOBP_CLATHRIN_DEPENDENT_ENDOCYTOSIS

Organism: Mus musculus
Source: MSigDB 2026.2.Mm, GO biological process

clathrin-dependent endocytosis

Members (59):
Slc9b2, Bmp2k, Fcho1, Itsn1, Dnm2, Enthd1, Epn1, Gpr107, Dll1, Wasl, Magi2, Clta, Fcho2, Ston2, Ap2s1, Unc119, Epn3, Scyl2, Ap2a2, Ap2m1, Itsn2, Sgip1, Cltc, Ston1, Gak,
Canx, Syt11, Hspa8, Aak1, Gas7, Fnbp1l, Ap2b1, Siglec1, Vamp2, Inpp5f, Dnm1, Fchsd2, Ccdc32, Hip1r, Ubqln2, Tnk2, Smap1, Cltb, Synj1, Snap91, Neu3, Lmbrd1, Ush1g, Ap2a1, Sh3gl3,
Epn2, Itga4, Picalm, Arhgef37, Dnajc6, Sh3gl2, Dab2, Snap25, Dgkd

Exact source: GO:0072583
